Organism: Homo sapiens
Source: Probes & Drugs

Targets (5):
- GRIN2C (glutamate ionotropic receptor NMDA type subunit 2C): antagonist
- GRIN2D (glutamate ionotropic receptor NMDA type subunit 2D): antagonist
- GRIN2B (glutamate ionotropic receptor NMDA type subunit 2B): antagonist
- GRIN1 (glutamate ionotropic receptor NMDA type subunit 1): antagonist; biochemical pActivity 6.85
- GRIN2A (glutamate ionotropic receptor NMDA type subunit 2A): antagonist

Compound: SELFOTEL
